GO term: response to folic acid
Species: Macaca mulatta
Database: Gene Ontology annotations
Description: Any process that results in a change in state or activity of a cell or an organism (in terms of movement, secretion, enzyme production, gene expression, etc.) as a result of a folic acid stimulus.
Identifier: GO:0051593
Synonyms: cellular response to folate; cellular response to vitamin B9
Parent terms: is a response to vitamin; is a response to nitrogen compound; is a response to oxygen-containing compound
Child terms with annotated genes: cellular response to folic acid (2)
Aspect: biological process
Evidence codes: IEA electronic annotation

Genes annotated directly (1):
- NXPE3 (neurexophilin and PC-esterase domain family member 3): involved in, IEA

Further genes annotated to more specific terms (2):
FOLR2, FOLR1
